PPP1R2
Homo sapiens, miEAA, NPInter mature

microRNAs (48):
hsa-miR-30b-3p, hsa-miR-3148, hsa-miR-1183, hsa-miR-152-3p, hsa-miR-4296, hsa-miR-490-3p, hsa-miR-191-3p, hsa-miR-4322, hsa-miR-92a-2-5p, hsa-miR-4429, hsa-miR-30d-3p, hsa-miR-4271, hsa-miR-218-2-3p, hsa-miR-142-3p, hsa-miR-561-3p, hsa-miR-15b-3p, hsa-miR-4275, hsa-miR-643, hsa-miR-525-3p, hsa-miR-649, hsa-miR-320b, hsa-miR-1910-5p, hsa-miR-3125, hsa-miR-1244, hsa-miR-421,
hsa-miR-30c-1-3p, hsa-miR-3151-5p, hsa-miR-320d, hsa-miR-590-3p, hsa-miR-17-3p, hsa-miR-488-3p, hsa-miR-520a-3p, hsa-miR-147b-3p, hsa-miR-491-3p, hsa-miR-147a, hsa-miR-30e-3p, hsa-miR-299-3p, hsa-miR-656-3p, hsa-miR-101-3p, hsa-miR-320c, hsa-miR-508-3p, hsa-miR-3129-5p, hsa-miR-3150a-3p, hsa-miR-4265, hsa-miR-2110, hsa-miR-30a-3p, hsa-miR-454-3p, hsa-miR-2052
